Organism: Homo sapiens
Source: MSigDB 2026.2.Hs, GO biological process

Members (17):
- FZD3 (frizzled class receptor 3)
- CTNNA2 (catenin alpha 2)
- TUBA1A (tubulin alpha 1a)
- PAX2 (paired box 2)
- PAFAH1B1 (platelet activating factor acetylhydrolase 1b regulatory subunit 1)
- SHANK3 (SH3 and multiple ankyrin repeat domains 3)
- SMO (smoothened, frizzled class receptor)
- SLC6A4 (solute carrier family 6 member 4)
- SPEF2 (sperm flagellar and cilia associated 2)
- MKKS (MKKS centrosomal shuttling protein)
- SLIT1 (slit guidance ligand 1)
- FZD6 (frizzled class receptor 6)
- BBS4 (Bardet-Biedl syndrome 4)
- PTEN (phosphatase and tensin homolog)
- NF1 (neurofibromin 1)
- VPS51 (VPS51 subunit of GARP complex)
- BBS2 (Bardet-Biedl syndrome 2)

Gene set: GOBP_BRAIN_MORPHOGENESIS
brain morphogenesis
Exact source: GO:0048854
